Organism: Homo sapiens
Source: Harmonizome dataset COSMIC Cell Line Gene CNV Profiles
Set type: cell line
Association: gene-cell line associations by copy number variation of gene across cell lines
Measurement: copy number variation by microarray

High copy number (49):
LINC00366, LHFPL6, MRPS31, TRPC4, FREM2, EXOSC8, UFM1, MIR621, STOML3, POSTN, LINC00332, MIR320D1, NHLRC3, PROSER1, SLC25A15, ALG5, MIR4305, VWA8-AS1, COG6, LINC00548, TNFSF11, ELF1, KBTBD6, LINC00598, TPTE2P5,
MIR5006, FAM216B, DGKH, KBTBD7, SUGT1P3, WBP4, RGCC, VWA8, DNAJC15, ENOX1, MTRF1, OR7E37P, EPSTI1, FOXO1, NAA16, LINC00547, LINC00571, CSNK1A1L, RFXAP, SUPT20H, SMAD9, AKAP11, LINC00550, PCDH9

Low copy number (4):
- CELA3B (chymotrypsin like elastase 3B)
- CELA3A (chymotrypsin like elastase 3A)
- LRRN3 (leucine rich repeat neuronal 3)
- MIR650 (microRNA 650)

Set: GR-ST
A immortal human blood cell line cell that has the characteristics: RCB1181 ST cells transformed with human G-CSF receptor cDNA. Responds to G-CSF. (Cell Line Ontology, CLO_0050981)
